mitochondrial fatty acid beta-oxidation multienzyme complex
Macaca mulatta, Gene Ontology annotations

A multienzyme complex possessing three activities in two subunits (alpha and beta) that catalyzes three steps of the fatty acid beta-oxidation cycle within the mitochondrial matrix. The alpha subunit comprises the enoyl-CoA hydratase (ECH) and 3-hydroxyacyl-CoA dehydrogenase (HACD) activities, and the beta subunit contains the acetyl-CoA C-acyltransferase (KACT)/thiolase activity.

Identifier: GO:0016507
Parent terms: is a fatty acid beta-oxidation multienzyme complex; is a mitochondrial protein-containing complex; part of mitochondrial matrix
Aspect: cellular component
Evidence codes: IBA biological aspect of ancestor; IEA electronic annotation

Genes annotated directly (3):
- HADHB (hydroxyacyl-CoA dehydrogenase trifunctional multienzyme complex subunit beta): part of, IBA; IEA
- F7CFF5: part of, IBA
- HADHA (hydroxyacyl-CoA dehydrogenase trifunctional multienzyme complex subunit alpha): part of, IEA; IBA
